heme binding (GO:0020037)
Caenorhabditis elegans, WormEnrichr library GO Molecular Function AutoRIF Predicted zscore

Set type: genes predicted for the term from their co-expression with genes already linked to it

Genes (200):
ptl-1, drn-1, abts-3, snt-3, ckk-1, pdf-2, mec-18, nssp-70, unc-18, rbf-1, kcnl-1, dop-3, F54G2.1, glr-1, npr-7, unc-9, F07H5.4, F19C6.3, nca-2, F20D6.8, slo-2, T28D6.5, pdfr-1, cdka-1, rab-3,
ZC581.9, mgl-3, nssp-60, nlp-18, cah-6, VM106R.1, gar-2, glr-5, srsy-2, ncx-4, gpa-7, che-12, eat-4, unc-77, tag-180, prhg-1, dop-5, T27A10.2, T12A7.2, DH11.5, K02F2.5, npr-16, sad-1, apt-9, pll-1,
sipa-1, daf-37, C29H12.6, F25E5.16, npr-3, qui-1, pdf-1, gpa-2, lgc-56, unc-13, dmsr-1, nhr-157, tpan-1, flp-11, nlp-1, lgc-39, T09B9.3, cest-19, kcnl-3, aexr-3, glb-25, cal-4, ckr-2, snn-1, unc-103,
amt-3, jip-1, nlp-80, syd-1, nlp-13, cab-1, dop-2, nrx-1, jnk-1, rga-6, acr-2, cpna-5, atln-2, unc-7, tyra-3, scd-2, tbc-18, nlp-14, F21D12.3, aex-6, pde-1, sol-1, madd-4, dgk-5, clh-2,
mfsd-6, dop-1, nlp-8, Y9C2UA.1, trk-1, cmk-1, shk-1, gpa-3, F32B5.7, nep-11, glb-24, unc-10, unc-2, nlp-99, F21C10.3, frpr-2, ser-2, unc-25, gpr-158, frpr-9, avr-14, flp-15, ida-1, sphr-1, twk-17,
R13H7.2, F28E10.1, gbb-1, snt-4, C03H5.6, unc-41, znf-474, ilcr-1, npr-29, glc-3, gpcp-1, frpr-18, lite-1, kvs-2, C34B4.3, H01G02.3, F20A1.4, shw-1, pde-4, npr-2, C46H11.10, F46B6.9, npr-18, lgc-58, kvs-3,
lge-1, nep-26, tmem-132, unc-104, twk-43, ssr-2, K05F1.6, dmsr-8, marc-5, nrsn-1, mec-17, unc-14, flp-1, nhr-1, Y73F8A.5, shl-1, flp-14, unc-36, seb-3, tbc-16, odr-3, che-7, gcy-32, glb-23, cdkl-1,
M03C11.1, tbc-8, bug-1, sbt-1, cha-1, flp-9, F57C7.4, aat-5, unc-79, sre-23, dgk-3, rgs-6, F54C9.7, unc-80, gbb-2, exp-2, F10E7.9, pghm-1, tom-1, arcp-1, flp-19, unc-1, R13H4.5, ccb-1, frm-8
